microRNA set: Zmym4
Species: Mus musculus
Database: miEAA, miRTarBase mature

microRNAs (2):
mmu-miR-26a-5p, mmu-miR-324-3p
